Organism: Candida tropicalis MYA-3404
Source: Gene Ontology annotations
Aspect: molecular function
Evidence codes: IEA electronic annotation

Genes annotated directly (1):
- GCN5: enables, IEA

GO term: histone H3K9 acetyltransferase activity
Catalysis of the reaction: acetyl-CoA + histone H3 L-lysine (position 9) = CoA + histone H3 N6-acetyl-L-lysine (position 9).
Identifier: GO:0043992
Synonyms: histone acetylase activity (H3-K9 specific); histone acetyltransferase activity (H3-K9 specific); histone H3-K9 acetyltransferase activity; histone lysine N-acetyltransferase activity (H3-K9 specific)
Parent terms: is a histone H3 acetyltransferase activity
